Organism: Drosophila melanogaster
Source: FlyEnrichr library GO Biological Process 2018
Set type: genes annotated to a Gene Ontology biological process

Genes (24):
- Elovl7 (ELOVL fatty acid elongase 7)
- CG18609 (uncharacterized protein)
- Sc2 (Sc2)
- eloF (elongase F)
- CG31523 (uncharacterized protein)
- Elo68alpha (Elongase 68alpha)
- Baldspot (baldspot)
- CG30008 (uncharacterized protein)
- CG33110 (uncharacterized protein)
- Pex10 (Peroxin 10)
- CG16904 (uncharacterized protein)
- CG31522 (uncharacterized protein)
- CG8534 (uncharacterized protein)
- CG31141 (uncharacterized protein)
- CG9459 (uncharacterized protein)
- sit (stuck in traffic)
- Acadvl (Acyl-CoA dehydrogenase very long chain)
- CG17821 (uncharacterized protein)
- CG5326 (uncharacterized protein)
- CG9458 (uncharacterized protein)
- CG6660 (uncharacterized protein)
- Elo68beta (Elongase 68beta)
- Pex16 (Peroxin 16)
- bond (james bond)

Set: very long-chain fatty acid metabolic process (GO:0000038)
